homologous chromosome movement towards spindle pole in meiosis I anaphase (GO:0051758)
Mus musculus, miEAA, GO Annotations indirect mature

microRNAs (4):
mmu-let-7b-5p, mmu-miR-26a-5p, mmu-miR-297a-5p, mmu-miR-425-5p
